Organism: Homo sapiens
Source: miEAA, GO Annotations indirect mature

microRNAs (2):
hsa-miR-32-5p hsa-miR-335-5p

microRNA set: all-trans-retinyl-palmitate hydrolase, 11-cis retinol forming activity (GO:0052884)
